DECR2 (Homo sapiens): relations recorded in curated interaction databases

DECR2 interacts with AGPS (BioGRID) [PMID 34079125]; APP (BioGRID) [PMID 21832049]; ATF2 (BIND) [PMID 15546613]; ATP1A3 (BioGRID) [PMID 33961781]; ATP2B2 (BioGRID) [PMID 33961781]; BSG (BioGRID) [PMID 33961781]; C14orf119 (IntAct/BioGRID) [PMID 32296183]; CAPZB (BioGRID) [PMID 35271311]; CAT (IntAct/BioGRID) [PMID 29568061]; CCNF (BioGRID) [PMID 36114006]; CUL4A (BioGRID) [PMID 32235678]; E2F4 (BIND) [PMID 11799067, 15525513, 15782160]; EP300 (BioGRID) [PMID 21988832]; ESR1 (BIND/IntAct/BioGRID) [PMID 15345050, 31527615]; ESR2 (BioGRID) [PMID 29509190]; ESRP2 (BioGRID) [PMID 33961781]; FFAR1 (BioGRID) [PMID 33961781]; GBP3 (BioGRID) [PMID 33961781]; GLMP (IntAct/BioGRID) [PMID 28514442]; GORASP2 (BioGRID) [PMID 35271311]; GPR107 (BioGRID) [PMID 33961781]; GPR45 (BioGRID) [PMID 33961781]; H3-4 (BIND) [PMID 16025112]; HLA-DMB (BioGRID) [PMID 33961781]; HSF1 (BioGRID) [PMID 36339263].
DECR2 interacts with ITGA8 (BioGRID) [PMID 33961781]; JUN (BIND) [PMID 15546613]; LIMA1 (IntAct/BioGRID) [PMID 26496610]; MFSD4A (BioGRID) [PMID 33961781]; NEDD4L (BioGRID) [PMID 19953087]; NUDCD1 (IntAct) [PMID 29021621]; OSGIN1 (IntAct/BioGRID) [PMID 32296183]; OSTM1 (BioGRID) [PMID 33961781]; PDGFRA (BioGRID) [PMID 33961781]; PDZK1 (BioGRID) [PMID 28514442, 33961781]; PDZK1P1 (IntAct) [PMID 28514442]; PEX5 (BioGRID) [PMID 20178365, 22002062, 30378028]; PIH1D1 (BioGRID) [PMID 28515276]; POLR2A (BIND) [PMID 15899964]; PPP2CB (IntAct/BioGRID) [PMID 26496610]; RAF1 (BioGRID) [PMID 36244648]; RAMP3 (BioGRID) [PMID 33961781]; RBL2 (BIND) [PMID 15525513]; RHOH (BioGRID) [PMID 31871319]; RNASEH2A (IntAct/BioGRID) [PMID 26496610]; SESTD1 (IntAct/BioGRID) [PMID 26186194, 28514442]; SHARPIN (BioGRID) [PMID 28775156]; SP1 (BIND) [PMID 3040262]; TAF1 (BIND) [PMID 15899964, 15988478]; TFAP2A (BIND) [PMID 3040262].
DECR2 interacts with TMPRSS5 (BioGRID) [PMID 33961781]; TRIM26 (BioGRID) [PMID 33869196]; TRIM55 (IntAct/BioGRID) [PMID 31391242]; TRIM63 (IntAct/BioGRID) [PMID 31391242]; TRIM67 (BioGRID) [PMID 36215168]; TSEN15 (BioGRID) [PMID 33961781]; UBC (BioGRID) [PMID 23314748]; USP11 (IntAct/BioGRID) [PMID 32296183]; VPS26C (IntAct/BioGRID) [PMID 32296183]; WDTC1 (BioGRID) [PMID 33961781]; YBX1 (BIND) [PMID 15750632]; ZEB1 (BIND) [PMID 15674322]; ZRANB1 (BioGRID) [PMID 35944360]; ZUP1 (BioGRID) [PMID 29576527].